# nutlin 3

Organism: Homo sapiens
Source: Harmonizome dataset CTD Gene-Chemical Interactions
Set type: chemical
Association: gene-chemical associations by manual literature curation
Measurement: association by literature curation

A Nutlin that has formula C30H30Cl2N4O4. (Chemical Entities of Biological Interest Ontology, CHEBI_46742)

Genes (21):
- BAK1 (BCL2 antagonist/killer 1)
- BAX (BCL2 associated X, apoptosis regulator)
- BBC3 (BCL2 binding component 3)
- BCL2L1 (BCL2 like 1)
- CASP3 (caspase 3)
- CASP7 (caspase 7)
- CASP8 (caspase 8)
- CASP9 (caspase 9)
- CDKN1A (cyclin dependent kinase inhibitor 1A)
- EDN1 (endothelin 1)
- FAS (Fas cell surface death receptor)
- FASLG (Fas ligand)
- GADD45A (growth arrest and DNA damage inducible alpha)
- KITLG (KIT ligand)
- MDM2 (MDM2 proto-oncogene)
- PARP1 (poly(ADP-ribose) polymerase 1)
- PMAIP1 (phorbol-12-myristate-13-acetate-induced protein 1)
- TNFRSF10B (TNF receptor superfamily member 10b)
- TP53 (tumor protein p53)
- TP53I3 (tumor protein p53 inducible protein 3)
- ZMAT3 (zinc finger matrin-type 3)

Link: http://ctdbase.org/detail.go?type=chem&acc=C482205
